Organism: Mus musculus
Source: miEAA, miRPathDB GO Biological process mature

microRNAs (6):
mmu-miR-1843a-3p, mmu-miR-1948-3p, mmu-miR-3078-5p, mmu-miR-344-3p, mmu-miR-344c-3p, mmu-miR-378a-3p

microRNA set: leukocyte activation
